Organism: Caenorhabditis elegans
Source: Alliance of Genome Resources disease annotations
Evidence codes: IEA electronic annotation

Associated genes (1):
- C47E8.4 (Protein FAM50 homolog): implicated via orthology, IEA based on FAM50A (Hsa)

Disease: Armfield syndrome
A syndromic X-linked intellectual disability characterized by intellectual disability, short stature, seizures, and small hands and feet and in some cases cleft palate or cataracts/glaucoma that has material basis in variation in the chromosomal region Xq28.
Identifier: DOID:0050764
Synonyms: Armfield X-Linked Mental Retardation Syndrome; FAM50A-RELATED CONDITION; Mental Retardation, X-Linked, Armfield Type; MRXSA; X-linked intellectual disability, Armfield type; X-linked mental retardation syndrome, Armfield type
Parent terms: is a syndromic X-linked intellectual disability; is a syndrome
